Set: DG(14:1n5/0:0/18:3n3)
Species: Homo sapiens
Database: Harmonizome dataset HMDB Metabolites of Enzymes
Link: http://www.hmdb.ca/metabolites/HMDB56150
Set type: metabolite
Association: protein-metabolite associations by manual literature curation
Measurement: association by literature curation

Genes (108):
- AGK (acylglycerol kinase)
- AKAP13 (A-kinase anchoring protein 13)
- ARAF (A-Raf proto-oncogene, serine/threonine kinase)
- ARHGAP29 (Rho GTPase activating protein 29)
- ARHGAP45 (Rho GTPase activating protein 45)
- ARHGEF2 (Rho/Rac guanine nucleotide exchange factor 2)
- ARHGEF28 (Rho guanine nucleotide exchange factor 28)
- AWAT1 (acyl-CoA wax alcohol acyltransferase 1)
- AWAT2 (acyl-CoA wax alcohol acyltransferase 2)
- BRAF (B-Raf proto-oncogene, serine/threonine kinase)
- CDC42BPA (CDC42 binding protein kinase alpha)
- CDC42BPB (CDC42 binding protein kinase beta)
- CDC42BPG (CDC42 binding protein kinase gamma)
- CDIPT (CDP-diacylglycerol--inositol 3-phosphatidyltransferase)
- CDS1 (CDP-diacylglycerol synthase 1)
- CDS2 (CDP-diacylglycerol synthase 2)
- CEL (carboxyl ester lipase)
- CHPT1 (choline phosphotransferase 1)
- CIT (citron rho-interacting serine/threonine kinase)
- DAGLA (diacylglycerol lipase alpha)
- DAGLB (diacylglycerol lipase beta)
- DEF8 (differentially expressed in FDCP 8 homolog)
- DGAT1 (diacylglycerol O-acyltransferase 1)
- DGAT2 (diacylglycerol O-acyltransferase 2)
- DGAT2L6 (diacylglycerol O-acyltransferase 2 like 6)
- DGKA (diacylglycerol kinase alpha)
- DGKB (diacylglycerol kinase beta)
- DGKD (diacylglycerol kinase delta)
- DGKE (diacylglycerol kinase epsilon)
- DGKG (diacylglycerol kinase gamma)
- DGKH (diacylglycerol kinase eta)
- DGKI (diacylglycerol kinase iota)
- DGKK (diacylglycerol kinase kappa)
- DGKQ (diacylglycerol kinase theta)
- GAL3ST1 (galactose-3-O-sulfotransferase 1)
- GMIP (GEM interacting protein)
- KSR1 (kinase suppressor of ras 1)
- KSR2 (kinase suppressor of ras 2)
- LIPC (lipase C, hepatic type)
- LIPE (lipase E, hormone sensitive type)
- LIPF (lipase F, gastric type)
- LIPG (lipase G, endothelial type)
- LPL (lipoprotein lipase)
- MOGAT1 (monoacylglycerol O-acyltransferase 1)
- MOGAT2 (monoacylglycerol O-acyltransferase 2)
- MOGAT3 (monoacylglycerol O-acyltransferase 3)
- MYO9B (myosin IXB)
- PCYT1A (phosphate cytidylyltransferase 1A, choline)
- PGS1 (phosphatidylglycerophosphate synthase 1)
- PITPNM1 (phosphatidylinositol transfer protein membrane associated 1)
- PLCB1 (phospholipase C beta 1)
- PLCB2 (phospholipase C beta 2)
- PLCB3 (phospholipase C beta 3)
- PLCB4 (phospholipase C beta 4)
- PLCD1 (phospholipase C delta 1)
- PLCD3 (phospholipase C delta 3)
- PLCD4 (phospholipase C delta 4)
- PLCE1 (phospholipase C epsilon 1)
- PLCG1 (phospholipase C gamma 1)
- PLCG2 (phospholipase C gamma 2)
- PLCH1 (phospholipase C eta 1)
- PLCH2 (phospholipase C eta 2)
- PLCZ1 (phospholipase C zeta 1)
- PLEKHM1 (pleckstrin homology and RUN domain containing M1)
- PLEKHM3 (pleckstrin homology domain containing M3)
- PLPP1 (phospholipid phosphatase 1)
- PLPP2 (phospholipid phosphatase 2)
- PLPP3 (phospholipid phosphatase 3)
- PNLIP (pancreatic lipase)
- PNLIPRP1 (pancreatic lipase related protein 1)
- PNLIPRP2 (pancreatic lipase related protein 2 (gene/pseudogene))
- PNLIPRP3 (pancreatic lipase related protein 3)
- PNPLA2 (patatin like domain 2, triacylglycerol lipase)
- PNPLA3 (patatin like domain 3, 1-acylglycerol-3-phosphate O-acyltransferase)
- PNPLA4 (patatin like domain 4, phospholipase and triacylglycerol lipase)
- PRKCA (protein kinase C alpha)
- PRKCB (protein kinase C beta)
- PRKCD (protein kinase C delta)
- PRKCE (protein kinase C epsilon)
- PRKCG (protein kinase C gamma)
- PRKCH (protein kinase C eta)
- PRKCI (protein kinase C iota)
- PRKCQ (protein kinase C theta)
- PRKCZ (protein kinase C zeta)
- PRKD1 (protein kinase D1)
- PRKD2 (protein kinase D2)
- PRKD3 (protein kinase D3)
- RAF1 (Raf-1 proto-oncogene, serine/threonine kinase)
- RAPGEF2 (Rap guanine nucleotide exchange factor 2)
- RASGRP1 (RAS guanyl releasing protein 1)
- RASGRP2 (RAS guanyl releasing protein 2)
- RASGRP4 (RAS guanyl releasing protein 4)
- RASSF1 (Ras association domain family member 1)
- ROCK1 (Rho associated coiled-coil containing protein kinase 1)
- ROCK2 (Rho associated coiled-coil containing protein kinase 2)
- SGMS1 (sphingomyelin synthase 1)
- SGMS2 (sphingomyelin synthase 2)
- SLC27A1 (solute carrier family 27 member 1)
- STAC3 (SH3 and cysteine rich domain 3)
- TNS2 (tensin 2)
- TRPC3 (transient receptor potential cation channel subfamily C member 3)
- TRPC6 (transient receptor potential cation channel subfamily C member 6)
- TRPC7 (transient receptor potential cation channel subfamily C member 7)
- UNC13A (unc-13 homolog A)
- UNC13B (unc-13 homolog B)
- UNC13C (unc-13 homolog C)
- VAV2 (vav guanine nucleotide exchange factor 2)
- VAV3 (vav guanine nucleotide exchange factor 3)
